Organism: Candidozyma auris
Source: Gene Ontology annotations
Aspect: biological process
Evidence codes: IEA electronic annotation

Genes annotated directly (2):
- B9J08_001432: acts upstream of or within, IEA
- B9J08_002608: acts upstream of or within, IEA

GO term: negative regulation of actin filament binding
Any process that stops, prevents or reduces the frequency, rate or extent of actin filament binding.
Identifier: GO:1904530
Synonyms: down regulation of actin filament binding; down regulation of F-actin binding; down-regulation of actin filament binding; down-regulation of F-actin binding; downregulation of actin filament binding; downregulation of F-actin binding
Parent terms: is a negative regulation of protein binding
